Organism: Homo sapiens
Source: HGNC gene groups

Members (12):
PCDH1, PCDH10, PCDH11X, PCDH11Y, PCDH12, PCDH17, PCDH18, PCDH19, PCDH20, PCDH7, PCDH8, PCDH9

Gene group: Non-clustered protocadherins
References: PMID:28268172.
Identifier: HGNC group 21
Parent terms: subgroup of Protocadherins (PCDH)
